Disease: multiple types of congenital heart defects 6
Species: Rattus norvegicus
Database: Alliance of Genome Resources disease annotations
Description: A congenital heart disease that is characterized by a congenital cardiac malformation characterized by atrioventricular concordance and ventriculoarterial discordance and that has material basis in heterozygous mutation in the GDF1 gene on chromosome 19p13.
Identifier: DOID:0060772
Synonyms: CHTD6; congenital heart defects, multiple types, 6; dextro-looped transposition of the great arteries 3; DTGA3
Parent terms: is a autosomal dominant disease; is a dextro-looped transposition of the great arteries; is a Congenital Heart Defects, Multiple Types
Evidence codes: IEA electronic annotation

Associated genes (1):
- Gdf1 (growth differentiation factor 1): implicated via orthology, IEA based on GDF1 (Hsa)
